Organism: Homo sapiens
Source: DisGeNET, curated associations
Class: Disease or Syndrome

Associated genes (9):
- CALCA (calcitonin related polypeptide alpha): score 0.30; CTD; 2 papers
- ESR1 (estrogen receptor 1): score 0.30; CTD; 1 papers
- HTR2A (5-hydroxytryptamine receptor 2A): score 0.30; CTD; 1 papers
- LRP1 (LDL receptor related protein 1): score 0.30; CTD; 1 papers
- TGFBR2 (transforming growth factor beta receptor 2): score 0.30; CTD; 1 papers
- FHL5 (four and a half LIM domains 5): score 0.30; CTD; 1 papers
- PRDM16 (PR/SET domain 16): score 0.30; CTD; 1 papers
- TRPM8 (transient receptor potential cation channel subfamily M member 8): score 0.30; CTD; 1 papers
- SUGCT (succinyl-CoA:glutarate-CoA transferase): score 0.30; CTD; 1 papers

Disease: Hemicrania migraine
UMLS: C0018984
